Organism: Homo sapiens
Source: TFLink, small-scale evidence

Targets (37):
- ABCB1 (ATP binding cassette subfamily B member 1): inferred by curator [ORegAnno, PAZAR, TRRUST]; PMID 22154511, 26578589, 18234965, 18971253, 29087512
- ACTB (actin beta): chromatin immunoprecipitation assay, inferred by curator [GTRD, ORegAnno, ReMap]; PMID 27924024, 29126285, 1762920, 26578589
- CBS (cystathionine beta-synthase): inferred by curator [TRRUST]; PMID 12427542, 29087512
- CCND2 (cyclin D2): chromatin immunoprecipitation assay, inferred by curator [GTRD, TRRUST]; PMID 29087512, 9339900, 27924024
- CDC25A (cell division cycle 25A): chromatin immunoprecipitation assay, inferred by curator [GTRD, ReMap, TFactS_via_DoRothea]; PMID 22761861, 16598773, 29126285, 27924024
- CDCA8 (cell division cycle associated 8): chromatin immunoprecipitation assay, inferred by curator [GTRD, ORegAnno, ReMap]; PMID 29126285, 26170459, 27924024, 26578589
- CDKN1B (cyclin dependent kinase inhibitor 1B): chromatin immunoprecipitation assay, inferred by curator [GTRD, TRRUST]; PMID 27924024, 29087512, 15064717
- CYP2A6 (cytochrome P450 family 2 subfamily A member 6): inferred by curator [TRRUST]; PMID 29087512, 15247629
- DDIT3 (DNA damage inducible transcript 3): chromatin immunoprecipitation assay, inferred by curator [FANTOM4_via_DoRothEA, GTRD, ReMap, TRRUST]; PMID 29126285, 20211142, 27924024, 20023394, 11121490, 29087512
- DEK (DEK proto-oncogene): chromatin immunoprecipitation assay, inferred by curator [FANTOM4_via_DoRothEA, GTRD]; PMID 12483538, 27924024, 20211142
- E2F1 (E2F transcription factor 1): chromatin immunoprecipitation assay, inferred by curator [FANTOM4_via_DoRothEA, GTRD, ReMap]; PMID 12697671, 29126285, 20211142, 10446910, 27924024
- FAS (Fas cell surface death receptor): chromatin immunoprecipitation assay, inferred by curator [GTRD, TRRUST]; PMID 29087512, 27924024, 9261184
- FASN (fatty acid synthase): chromatin immunoprecipitation assay, inferred by curator [GTRD, ReMap, TRRUST]; PMID 29087512, 29126285, 27924024, 9261184
- FDPS (farnesyl diphosphate synthase): chromatin immunoprecipitation assay, inferred by curator [GTRD, ReMap, TFactS_via_DoRothea]; PMID 22761861, 29126285, 27924024, 7665553
- FMR1 (fragile X messenger ribonucleoprotein 1): chromatin immunoprecipitation assay, electrophoretic mobility shift assay, inferred by curator [GTRD, HTRI, ReMap]; PMID 16886907, 27924024, 29126285, 22900683
- FXR2 (FMR1 autosomal homolog 2): chromatin immunoprecipitation assay, inferred by curator [FANTOM4_via_DoRothEA, GTRD, ReMap, TRRUST]; PMID 16886907, 29126285, 20211142, 27924024, 29087512
- GADD45A (growth arrest and DNA damage inducible alpha): chromatin immunoprecipitation assay, inferred by curator [GTRD, ReMap, TRRUST]; PMID 29126285, 11525640, 11420680, 27924024, 29087512
- GFI1B (growth factor independent 1B transcriptional repressor): chromatin immunoprecipitation assay, inferred by curator [GTRD, TRRUST]; PMID 19965638, 29087512, 27924024
- HBB (hemoglobin subunit beta): inferred by curator [TRRUST]; PMID 29087512, 15833715
- HMGCS1 (3-hydroxy-3-methylglutaryl-CoA synthase 1): chromatin immunoprecipitation assay, inferred by curator [GTRD, ReMap, TFactS_via_DoRothea]; PMID 22761861, 29126285, 27924024, 7665553
- HOXB4 (homeobox B4): inferred by curator [TRRUST]; PMID 12791656, 29087512
- HOXB7 (homeobox B7): chromatin immunoprecipitation assay, inferred by curator [GTRD, TRRUST]; PMID 29087512, 27924024, 12697323
- HSPA5 (heat shock protein family A (Hsp70) member 5): chromatin immunoprecipitation assay, inferred by curator [GTRD, ReMap, TRRUST]; PMID 22530004, 29087512, 29126285, 27924024
- IGFBP1 (insulin like growth factor binding protein 1): chromatin immunoprecipitation assay, electrophoretic mobility shift assay, inferred by curator [GTRD, HTRI]; PMID 27924024, 10687862, 22900683
- JUNB (JunB proto-oncogene, AP-1 transcription factor subunit): chromatin immunoprecipitation assay, inferred by curator [FANTOM4_via_DoRothEA, GTRD, ReMap]; PMID 27924024, 29126285, 11602259, 20211142
- LPIN1 (lipin 1): chromatin immunoprecipitation assay, inferred by curator [GTRD, TRRUST]; PMID 29087512, 27924024, 19553673
- MCM8 (minichromosome maintenance 8 homologous recombination repair factor): chromatin immunoprecipitation assay, inferred by curator [GTRD, ReMap, TFactS_via_DoRothea]; PMID 22761861, 16325355, 29126285, 27924024
- OGG1 (8-oxoguanine DNA glycosylase): chromatin immunoprecipitation assay, inferred by curator [GTRD, ReMap, TRRUST]; PMID 17989114, 29126285, 14688259, 27924024, 29087512
- PNRC2 (proline rich nuclear receptor coactivator 2): chromatin immunoprecipitation assay, inferred by curator [FANTOM4_via_DoRothEA, GTRD, ReMap]; PMID 16181749, 29126285, 27924024, 20211142
- PTTG1 (PTTG1 regulator of sister chromatid separation, securin): chromatin immunoprecipitation assay, inferred by curator [FANTOM4_via_DoRothEA, GTRD, ReMap]; PMID 27924024, 29126285, 14644503, 20211142
- PURA (purine rich element binding protein A): chromatin immunoprecipitation assay, inferred by curator [GTRD, TFactS_via_DoRothea]; PMID 22761861, 27924024, 21062477
- SOX18 (SRY-box transcription factor 18): inferred by curator [TRRUST]; PMID 18496767, 29087512
- SOX3 (SRY-box transcription factor 3): inferred by curator [TRRUST]; PMID 19799567, 29087512, 15656994
- SP3 (Sp3 transcription factor): chromatin immunoprecipitation assay, inferred by curator [GTRD, ORegAnno, ReMap, TRRUST]; PMID 29126285, 16024108, 26578589, 27924024, 29087512
- SREBF2 (sterol regulatory element binding transcription factor 2): chromatin immunoprecipitation assay, inferred by curator [GTRD, ReMap, TFactS_via_DoRothea]; PMID 22761861, 27924024, 29126285, 8900111
- STK11 (serine/threonine kinase 11): chromatin immunoprecipitation assay, inferred by curator [GTRD, ORegAnno, TRRUST]; PMID 22412893, 29087512, 26578589, 27924024
- TM7SF2 (transmembrane 7 superfamily member 2): chromatin immunoprecipitation assay, inferred by curator [GTRD, ReMap, TFactS_via_DoRothea]; PMID 20138239, 22761861, 29126285, 27924024

Transcription factor: NFYA (nuclear transcription factor Y subunit alpha)
